Organism: Homo sapiens
Source: CellMarker 2.0
Tissue: Skin
Condition: normal

Marker genes (1):
- CDH19 (cadherin 19): experiment (PMID 32763913)

Cell type: Schwann cell , Skin
Papers: Integrated Skin Transcriptomics and Serum Multiplex Assays Reveal Novel Mechanisms of Wound Healing in Diabetic Foot Ulcers. Diabetes 2020 (PMID 32763913)
